Gene list: GOMF_QUATERNARY_AMMONIUM_GROUP_BINDING
Species: Homo sapiens
Database: MSigDB 2026.2.Hs, GO molecular function
Description: quaternary ammonium group binding
Exact source: GO:0050997

Members (40):
PCTP, GPR119, APOC1, OGDHL, TKTL2, JCHAIN, HACL1, PITPNM1, TKT, CHMP3, TKTL1, APOA4, CETP, SCARB2, SERPINA5, APOA5, PLTP, HACL2, NF1, RPE65, PCYT1B, IGHM, GPR12, ABCA1, ESYT3,
PITPNM2, PCYT1A, RASGRP1, VDAC2, APOA2, OGDH, CHRNA2, DHTKD1, ESYT1, VDAC1, PITPNA, ESYT2, STARD10, CHMP2A, PITPNB
